Esophageal cancer
Homo sapiens, Enrichr library Rare Diseases AutoRIF Gene Lists

Set type: genes associated with a disease
Resource: https://amp.pharm.mssm.edu/geneshot/

Genes (108):
ABCB1 ABCG2 AFP AHR AKT1 ALB ALDH2 ALK ANG APC ARC ATM BAD BAX BCL2 BCR BIRC5 BRAF BRCA1 CASP3 CASP8 CCK CCNB1 CCND1 CD274
CD34 CD4 CD44 CDH1 CDK2 CDK4 CDKN1A CDKN2A CDX2 CEACAM5 CRP CTLA4 CTNNB1 CXCR4 ECRG4 EGF EGFR EPCAM ERAS ERBB2 ERBB3 ERCC1 ESD EZH2 FBXW7
FGFR1 FGFR2 FOXP3 GAN GCA GRP HGD HIF1A HMGA2 IDE IL6 KIT KRAS KY MDM2 MKI67 MLH1 MMP13 MMP2 MMP9 MTOR MUC1 MYC NFE2L2 NODAL
NOTCH1 PCNA PDCD1 PIK3CA PLCE1 POR PTEN PTGS2 RAN REN RHO RHOA SMAD2 SMAD4 SNAI1 SOX2 SOX9 SRC STAT3 TEF TERT TF TG TGFB1 TLE5
TLR4 TNF TP53 TP63 VDR VEGFA VIP ZEB1
